# KLF2

Organism: Homo sapiens
Source: miEAA, miRTarBase mature

microRNAs (105):
- hsa-miR-3926
- hsa-miR-3156-3p
- hsa-miR-4695-5p
- hsa-miR-548aa
- hsa-miR-4487
- hsa-miR-6840-3p
- hsa-miR-6869-3p
- hsa-miR-942-5p
- hsa-miR-6516-5p
- hsa-miR-1827
- hsa-miR-8055
- hsa-miR-942-3p
- hsa-miR-6499-3p
- hsa-miR-660-3p
- hsa-miR-6895-3p
- hsa-miR-2681-5p
- hsa-miR-4258
- hsa-miR-371b-5p
- hsa-miR-548as-3p
- hsa-miR-6715b-3p
- hsa-miR-5193
- hsa-miR-6849-3p
- hsa-miR-558
- hsa-miR-6865-3p
- hsa-miR-495-5p
- hsa-miR-372-5p
- hsa-miR-6864-3p
- hsa-miR-616-5p
- hsa-miR-6792-3p
- hsa-miR-371a-5p
- hsa-miR-1266-5p
- hsa-miR-412-3p
- hsa-miR-4524a-3p
- hsa-miR-3120-5p
- hsa-miR-6809-3p
- hsa-miR-550b-2-5p
- hsa-miR-4518
- hsa-miR-548t-3p
- hsa-miR-454-5p
- hsa-miR-3679-3p
- hsa-miR-940
- hsa-miR-6515-3p
- hsa-miR-4768-5p
- hsa-miR-3665
- hsa-miR-5007-5p
- hsa-miR-1236-3p
- hsa-miR-6833-3p
- hsa-miR-6893-5p
- hsa-miR-548at-3p
- hsa-miR-6715a-3p
- hsa-miR-665
- hsa-miR-4691-5p
- hsa-miR-6817-3p
- hsa-miR-6511a-5p
- hsa-miR-484
- hsa-miR-5591-3p
- hsa-miR-6808-5p
- hsa-miR-650
- hsa-miR-769-5p
- hsa-miR-593-3p
- hsa-miR-6894-5p
- hsa-miR-6754-3p
- hsa-miR-455-3p
- hsa-miR-4301
- hsa-miR-124-3p
- hsa-miR-3612
- hsa-miR-3620-3p
- hsa-miR-6832-3p
- hsa-miR-6873-3p
- hsa-miR-4786-5p
- hsa-miR-6818-3p
- hsa-miR-548ay-3p
- hsa-miR-1228-3p
- hsa-miR-6749-3p
- hsa-miR-4252
- hsa-miR-532-3p
- hsa-miR-92a-3p
- hsa-miR-92a-1-5p
- hsa-miR-4797-5p
- hsa-miR-3664-3p
- hsa-miR-3155a
- hsa-miR-3155b
- hsa-miR-4668-3p
- hsa-miR-5186
- hsa-miR-1285-5p
- hsa-miR-4649-3p
- hsa-miR-548c-3p
- hsa-miR-6840-5p
- hsa-miR-1908-3p
- hsa-miR-548ap-3p
- hsa-miR-7110-3p
- hsa-miR-1227-3p
- hsa-miR-1910-3p
- hsa-miR-548s
- hsa-miR-373-5p
- hsa-miR-3672
- hsa-miR-298
- hsa-miR-3160-3p
- hsa-miR-6771-3p
- hsa-miR-6888-3p
- hsa-miR-4722-5p
- hsa-miR-6812-3p
- hsa-miR-377-3p
- hsa-miR-6802-3p
- hsa-miR-1305
